# TG(20:3(5Z,8Z,11Z)/18:3(9Z,12Z,15Z)/o-18:0)

Organism: Homo sapiens
Source: Harmonizome dataset HMDB Metabolites of Enzymes
Set type: metabolite
Association: protein-metabolite associations by manual literature curation
Measurement: association by literature curation

Genes (34):
CEL SLC27A1 APOB DGAT2 CD36 CPT2 LIPC APOA4 LIPE APOE MOGAT1 LPL PNLIP CPT1B DGAT1 PNPLA4 PNPLA3 CETP MOGAT3 APOA1 MTTP MGLL P4HB APOC3 LIPA
PNLIPRP1 LIPF APOA5 PNLIPRP2 PLB1 CPT1A MOGAT2 LIPG CES1

Link: http://www.hmdb.ca/metabolites/HMDB51300
